Pentosyltransferases (PENT)
Drosophila melanogaster, FlyBase gene groups

Identifier: FBgg0001110
Parent terms: subgroup of Glycosyltransferases (GT)
Child terms with annotated genes: Uridine phosphorylases (UPP) (3); Adp-ribosyltransferases (ART) (4); Unclassified pentosyltransferases (PENT-U) (4); Amidophosphoribosyltransferases (APRT) (2); Purine nucleoside phosphorylases (PNP) (4); Xylosyltransferases (XYLT) (5)

Uridine phosphorylases (UPP) (3):
CG17224, CG6330, CG3788

Adp-ribosyltransferases (ART) (4):
- Parp1 (Poly-(ADP-ribose) polymerase 1)
- Parp16 (Poly(ADP-ribose) polymerase 16)
- Sirt4 (Sirtuin 4)
- Tnks (tankyrase)

Unclassified pentosyltransferases (PENT-U) (4):
Tgt Aprt r-l kri

Amidophosphoribosyltransferases (APRT) (2):
Prat, Prat2

Purine nucleoside phosphorylases (PNP) (4):
- CG18128 (uncharacterized protein)
- CG31115 (uncharacterized protein)
- CG16758 (uncharacterized protein)
- Mtap (Methylthioadenosine phosphorylase)

Xylosyltransferases (XYLT) (5):
- CG31139 (uncharacterized protein)
- oxt (peptide O-xylosyltransferase)
- Xxylt (Xyloside xylosyltransferase)
- rumi (rumi)
- shams (shams)
